Organism: Homo sapiens
Source: Alliance of Genome Resources disease annotations
Evidence codes: IAGP association of genotype and phenotype; IEA electronic annotation

Associated genes (1):
- BSND (barttin CLCNK type accessory subunit beta): implicated via orthology, IEA based on Bsnd (Mmu) | implicated, IAGP

Disease: Bartter disease type 4A
A Bartter disease that has material basis in homozygous or compound heterozygous mutation in the BSND gene on chromosome 1p32.
Identifier: DOID:0110145
Synonyms: BARTS4A; Bartter syndrome type 4A; BARTTER SYNDROME, TYPE 4A, NEONATAL, WITH SENSORINEURAL DEAFNESS; BSND; BSND-RELATED CONDITION
Parent terms: is a sensorineural hearing loss; is a Bartter disease
